# DNA replication initiation (GO:0006270)

Organism: Caenorhabditis elegans
Source: WormEnrichr library Coexpression Predicted GO Biological Process 2018
Set type: genes predicted for the term from their co-expression with genes already linked to it

Genes (59):
- ifet-1 (Translational repressor ifet-1)
- tim-1 (Protein timeless homolog)
- ari-1.4 (Ariadne domain-containing protein;RBR-type E3 ubiquitin transferase)
- slx-1 (Structure-specific endonuclease subunit SLX1 homolog)
- zen-4 (Kinesin-like protein)
- cdc-25.1 (M-phase inducer phosphatase cdc-25.1)
- cyk-4 (Rac GTPase-activating protein 1)
- F52B5.2 (Protein kinase domain-containing protein)
- lin-53 (putative histone-binding protein lin-53)
- efl-1 (E2F/DP family winged-helix DNA-binding domain-containing protein)
- wapl-1 (WAPL domain-containing protein;Wings apart-like protein homolog 1)
- usip-1 (U6 snRNA-specific terminal uridylyltransferase)
- plk-1 (Serine/threonine-protein kinase plk-1)
- pri-1 (DNA primase small subunit)
- ergo-1 (Piwi domain-containing protein;Piwi-like protein ergo-1)
- tsp-12 (Tetraspanin-12)
- rnr-1 (Ribonucleoside-diphosphate reductase large subunit)
- fem-3 (Sex-determination protein fem-3)
- wee-1.3 (Membrane-associated tyrosine- and threonine-specific cdc2-inhibitory kinase wee-1.3)
- icp-1 (Inner centromere protein ARK-binding domain-containing protein)
- dsh-2 (DiSHevelled related)
- ima-1 (Importin subunit alpha-1)
- npp-19 (Nucleoporin NUP35)
- mcm-10 (Protein MCM10 homolog)
- rfc-3 (Replication factor C subunit 3)
- pold-2 (putative DNA polymerase delta small subunit)
- cdk-1 (Cyclin-dependent kinase 1)
- nasp-2 (Tetratricopeptide SHNi-TPR domain-containing protein)
- spd-2 (Spindle-defective protein 2)
- pold-1 (DNA polymerase delta catalytic subunit)
- ctf-4 (WDHD1/CFT4 second beta-propeller domain-containing protein)
- lrr-1 (PIF1/LRR1 pleckstrin homology domain-containing protein)
- F40F8.11 (NADAR domain-containing protein)
- isw-1 (Chromatin-remodeling complex ATPase chain isw-1)
- gld-3 (Defective in germ line development protein 3)
- ani-1 (Anillin-like protein 1)
- rcor-1 (REST corepressor rcor-1)
- T19H12.2 (Acidic leucine-rich nuclear phosphoprotein 32-related protein 2)
- drsh-1 (Ribonuclease 3)
- lex-1 (Tat-binding homolog 7)
- zipt-2.4 (Zinc transporter ZIP3)
- dscc-1 (Sister chromatid cohesion protein DCC1)
- orc-5 (Origin recognition complex subunit 5 C-terminal domain-containing protein)
- mre-11 (Double-strand break repair protein mre-11)
- fzy-1 (WD repeat-containing protein fzy-1)
- pcn-1 (Proliferating cell nuclear antigen)
- cyb-1 (G2/mitotic-specific cyclin-B1)
- mcm-7 (DNA replication licensing factor MCM7)
- lin-54 (CRC domain-containing protein;Protein lin-54)
- sun-1 (Sun domain-containing protein 1)
- hsr-9 (Protein hsr-9)
- mig-5 (Segment polarity protein dishevelled homolog mig-5)
- scc-1 (Sister chromatid cohesion protein 1)
- act-2 (Actin-2)
- swsn-2.2 (SWI/SNF chromatin-remodeling accessory subunit 2)
- rad-51 (DNA repair protein RAD51 homolog)
- pash-1 (DRBM domain-containing protein)
- mcm-4 (DNA replication licensing factor mcm-4)
- T07F8.4 (ELM2 domain-containing protein)
